Organism: Mus musculus
Source: miEAA, NPInter mature

microRNAs (38):
mmu-miR-6353 mmu-miR-370-3p mmu-miR-6361 mmu-miR-1192 mmu-miR-1193-3p mmu-miR-7220-3p mmu-miR-449c-5p mmu-miR-32-5p mmu-miR-6369 mmu-miR-107-3p mmu-miR-195a-5p mmu-miR-18b-5p mmu-miR-34c-5p mmu-miR-1907 mmu-miR-342-3p mmu-miR-15b-5p mmu-miR-495-3p mmu-miR-6240 mmu-miR-18a-5p mmu-miR-217-5p mmu-miR-296-5p mmu-miR-1962 mmu-miR-103-3p mmu-miR-6370 mmu-miR-6419
mmu-miR-186-5p mmu-miR-16-5p mmu-miR-497a-5p mmu-miR-503-5p mmu-miR-322-5p mmu-miR-5124b mmu-miR-299a-5p mmu-miR-6342 mmu-miR-6410 mmu-miR-24-3p mmu-miR-299b-3p mmu-miR-15a-5p mmu-miR-6413

microRNA set: NONMMUG016352
